# Nr2e3

Organism: Mus musculus (genes given as human orthologs)
Source: Harmonizome dataset JASPAR Predicted Mouse Transcription Factor Targets 2025
Set type: transcription factor
Association: target gene-transcription factor associations predicted using known transcription factor binding site motifs
Measurement: association by computational motif search

nuclear receptor subfamily 2, group E, member 3. This protein is part of a large family of nuclear receptor transcription factors involved in signaling pathways. Nuclear receptors have been shown to regulate pathways involved in embryonic development, as well as in maintenance of proper cell function in adults. Members of this family are characterized by discrete domains that function in DNA and ligand binding. This gene encodes a retinal nuclear receptor that is a ligand-dependent transcription factor. Defects in this gene are a cause of enhanced S cone syndrome. Alternatively spliced transcript variants encoding different isoforms have been identified. [provided by RefSeq, Jul 2008] (NCBI Entrez Gene Database, 10002)

Genes (2425):
PRAMEF7, VN1R5, SYCP3, SPIN2B, ZNF34, PRL, OR5P2, OR8G5, OR4C15, ALYREF, KLK1, IFNA7, OR5B3, OR8K3, ZNF429, TAS2R14, OR8H3, CSTA, MRGPRX1, SSX4B, OR4A16, RNASE3, HSD3B1, PRSS2, DEFA6,
CLDN34, RBMY1D, CD300LF, OR5AN1, SENP2, SERPINB9, FPR2, AKR1B10, LOC107987479, CYP3A5, SPOP, OR2AG2, OR5AC2, OR5K3, KLRC1, OR14A2, SPATA31F1, LY6S, OR5H15, OR2AK2, SLCO1A2, TAS2R10, OAS1, OR7E24, SERPINA3,
TRIM5, OR7G2, APOL3, SLC22A9, EIF1AY, FAM9B, ZNF845, PRR23B, OR14C36, SULT2A1, KRTAP4-3, OR10A3, SLFN11, NLRP4, CES1, CMC4, CDC5L, OR2H1, CES2, OR4B1, MAGEA10, OR4L1, SERPINB3, KRTAP4-5, KRTAP10-11,
REG1B, OR4C46, H2AL3, UBL4A, OR2T5, OR2A14, ACOT9, ACOT1, ANG, RETNLB, SPDYE21, VN1R4, OR5K4, SMIM8, ERMARD, SEL1L2, PCDHA4, OR51Q1, OR1N1, PPP1R2B, OR4K15, OR7A17, GSDMC, OR9I1, OR51F1,
OR4C16, OR5D3, HAVCR1, CYP4F12, FAM90A19, MGA, FABP4, ZKSCAN4, OR6B3, NAT8, ZNF724, SH2D1B, SRP54, TMPRSS11D, CHIA, RPL35, TPH2, POT1, CD209, KLRB1, GAL3ST3, COL5A2, PCDHB5, MAGEB6, CLEC5A,
PLSCR1, EIF3B, KRTAP13-3, PLCB1, OR1J4, OR2W1, OVGP1, GJD4, BCL11B, NLRP9, OR4X2, DGKB, OR11H7, NPRL3, MLXIPL, OR5K2, TAAR8, OR3A1, TAS2R13, CELA3A, PNMA6F, DYNLT2, ADAMTS20, MEPE, SLFN12L,
ZNF233, VPREB1, OR56B2, CD53, OR10W1, SLC25A21, ZNF561, OR4C11, OR8D1, TCIM, FSCN3, PHF11, TMUB1, TANK, SLC43A1, MEF2C, DAB2, CTAG1B, FOSB, SLCO1C1, KTN1, PPP1R1C, TNNI3, MAGEB18, SARAF,
ECRG4, SERPINB6, RILPL2, ZNF750, OR7G1, SLC19A1, ZNF780A, DMTF1, PCDHGC5, H2BC13, GGH, CGRRF1, OR4D10, ALPP, SNRPD2, RAB29, ADAM2, SCD, DEFB110, PNKD, ZNF618, KTI12, TLCD3B, OR5D18, SPINK9,
OR5L1, HEMGN, CENPE, RPLP1, LNX1, SPAM1, PRPS1L1, FBXW12, IFIT1B, IFI44, CCL21, MYCN, LIPI, OR6C1, KCNAB1, CCR2, YIPF4, GML, MYL6B, FGF10, BGLAP, CYP4F8, MAN2C1, RASL11A, CYP2A7,
RBM8A, SDC2, SLC39A8, OR4C6, ASIC5, FMO4, RGS4, MMP12, VPREB3, ZFP36L1, DUSP19, GZMB, CCR3, SLC48A1, CDH17, TCP10L, ACRV1, DUS4L, OR52A5, COG5, CNOT7, OR7D4, PMP2, FSTL5, TMEM39B,
SLC17A6, MMP1, AOC1, CCDC89, CXCL3, OR8A1, KLHL30, TRIM37, NPR2, EXOC2, CYP7A1, S100A9, ENTHD1, CSRP1, OR2Y1, SAT2, SUGT1, GK5, SRSF9, POMT2, GFRAL, PCDHGA3, EFCAB5, PTTG1IP, DNAJC25,
FAM227A, TMEM81, NUDT19, GUCY2F, KLRD1, REXO1, GABARAPL1, TACR1, OR10X1, LINC02560, CNGB1, DCX, CUZD1, CLEC4D, HNRNPC, HDAC4, OR4E2, SLC28A2, OR4C12, GNAT3, SLMAP, ENAM, TOR1AIP2, SMPX, ST6GALNAC1,
SLC36A2, IBSP, KRT6C, TAF7, OTUD6A, ESRRB, TMTC3, UGT1A7, CSDE1, OR2D2, NSMCE3, TRIM43B, GLB1L2, CCDC57, KCNJ13, DEFB105B, UGT1A6, EPS8L1, AKAP12, CD96, FOSL1, ARHGAP9, TBX5, TMT1A, UBE2J1,
SLC38A1, ACSBG2, COPS2, HM13, SLC6A13, A1CF, DNAJB6, TTF2, MAP2K7, CA1, LILRB5, DUSP12, APLF, OR6C65, SRPX2, SRSF1, NPFF, ATG7, TNFRSF11B, DEFB132, OR13G1, DCN, PDZRN4, MAPK1IP1L, TCEA3,
RBMXL3, SEMG2, TFAP2B, ITPKB, MMACHC, CLN5, OR4C45, TMEM167A, EXOC3, STK4, ASB14, TCL1B, OR4K1, NME5, MLXIP, TANC1, WSCD1, BRCC3, OR6C6, PSME4, UBTFL1, GYG1, RPL29, ELOVL6, TMEM106B,
ZNF524, BORCS5, H2BC4, OR2T35, DAW1, PSKH1, FZD7, DCSTAMP, GPNMB, PSMA5, DHRS7, EXOC6, PFDN5, AFM, SCN2A, VPS72, SOAT2, TEDDM1, MARCHF10, CELF2, SLC27A2, CLCA4, OR4F17, RNASE4, TTR,
SELENOP, LY6L, GSDMA, FANCL, ZFP90, MPLKIP, LMNB2, POTEA, TAS2R46, NTNG2, FOXJ3, HIF1A, OR2L13, HAT1, BPNT1, OR8B12, MRPS25, ANKRD37, AP4E1, TMEM45A, ANGPTL3, PCDHGA12, MTX3, PTCD3, ASCC3,
ARSJ, TGIF2LY, PIGU, CD44, NOP10, RGS21, NUP35, SYNGAP1, GBP6, TNKS2, OR8U1, EIF3J, OR10G9, TWIST1, C1R, HSBP1L1, CDC40, C4A, SAXO1, TLR6, OR5M9, CCN3, CALML5, SPNS1, NOX1,
PPP3R2, CPNE4, PCDHGA10, H1-5, RTL8C, SCPPPQ1, ZNF831, IDI1, ANKFN1, KLHL9, MYF5, EIF5A2, ACLY, CD22, NCK2, OVCH2, INS, ASPN, ENPP5, PMPCB, PI4K2A, ABCA8, LDB3, MYH1, GBP4,
ITPRID2, HJV, SPMIP8, PHAX, CLEC9A, ENTPD4, DEFB4B, RNF19A, ATPAF1, ZFP2, SKIC8, IFT56, KRT36, GPR143, CITED4, IGSF6, FGG, KLK8, IRGQ, TPSB2, IL20RB, FAM163A, LEPROT, KRT222, CRTAC1,
IL22, HDAC9, RAD21L1, OR9Q2, PLA2G4E, ONECUT2, PRAM1, ACKR4, FAM25G, MMP2, SLC5A5, ALLC, DEFB123, POLR1B, MAP3K4, CCDC83, MACC1, CCDC136, SPATA6L, MPG, PMEL, PKN2, MUSK, PCDHB4, LRRTM2,
CHAMP1, COLEC11, NECAB1, MEI4, OR10AD1, AASS, CD48, OR51B4, TMEM232, SSBP3, HTR3B, DOK7, PLCZ1, STK39, BABAM2, TEDC1, PIERCE1, PDCL, TMEM254, PSMD10, FAT1, CLEC4A, NR5A2, DYNLT1, SMIM18,
LSMEM1, CD200R1, SRSF11, CD5L, TMEM61, DNAJC10, MTFR2, PSMD7, ARHGAP23, LRRC40, GAL3ST4, CCDC3, ZNF385B, FUNDC2, TECRL, PLOD2, SNTN, GEMIN2, STOML3, MAP4K1, SLCO6A1, VLDLR, ATG4A, TPX2, PHYHIPL,
OR13C8, GIMAP8, PAX3, TBX19, CEP290, TEX13B, SPINK4, ANKRD22, SCCPDH, ARHGEF7, OR6C70, OR5AL1, PCLO, CDK5RAP1, THUMPD2, PTPRC, TRIM66, C1QTNF5, PSME2, PHLDB2, ADIG, HIF1AN, PCDH11Y, GPR85, KRTAP7-1,
FAIM, OR51E2, RSBN1L, BICDL2, SLC66A2, ASDURF, GARIN1A, OR51C1, ITSN2, TMED4, ARHGAP26, EI24, GCC1, PHKG2, CES4A, TMEM165, PLA2G2A, SOSTDC1, ARL13A, KIAA1210, RRH, ITM2C, GGPS1, CCM2, MRPL40,
RBM12B, PLA2G1B, AREG, INTS4, CBY1, GDNF, ZNF44, CSMD3, UNC13C, HOMER1, YES1, PDE6C, RBBP6, PEX12, CUL5, MYH11, RARS2, CLSTN1, ORC3, MPPED1, ARPC5, RBMS2, CFAP52, GRIPAP1, BCO2,
NBDY, MINDY4, H4C15, FOXN2, IFT81, SMPD1, SERPINB7, ZNF655, BCL2L15, JARID2, PEF1, CDCA2, KIAA1217, COL6A5, RNF121, IL18, CCDC25, MAT2B, PIH1D1, LYG1, FNDC8, BDH2, KRT5, PCDHGB2, KRT19,
ALDH1L1, SLC7A2, PIN4, CD80, ANGPTL6, HSD17B10, CD36, FAM161A, KRTAP5-2, PGGT1B, KANSL1, PRDM1, SPPL2C, FBXL15, NT5E, CPSF3, ZNF354A, GLRA2, OR52W1, TAL2, SIGLEC1, TCF7L2, RIMBP2, KRT26, UNC13B,
OR8I2, RTN2, LYST, PRICKLE3, KNG1, OR5B12, MAP9, EIF2AK3, LIPC, EIF4A3, IL31RA, OR52D1, TATDN3, ARHGAP15, CCDC66, REP15, ACSL5, TFF3, STX19, OR51E1, ADGRG7, TUBGCP4, HPS3, TGIF1, RAMAC,
SELENOS, FYB1, CBLIF, CEP15, XNDC1N, OR9H1, HOXA10, TDG, LRIF1, INSL6, INMT, OR8B3, SLC38A5, EPHA4, GADD45B, VRTN, TEX12, MRPL19, AEBP2, VWA2, OR5D16, TLL2, TIGD4, HBP1, CYSLTR1,
ERICH2, DFFA, MRPL44, PLA2G4C, NDUFA12, CLK4, OMD, PRKG1, WDFY1, LIMS3, RHBDF2, IL36RN, NFAT5, SREK1IP1, EIF3M, EIF3E, CBR1, PRC1, VWC2L, ICAM2, SPINT4, MMRN1, OSBPL11, MS4A6A, PRSS21,
CENPK, ANKRD44, DNHD1, FAM110C, TCEAL6, DENND6A, GNG11, KLHL24, TTLL2, MINPP1, PPWD1, BRINP3, MTHFD1L, UFC1, MLEC, PDZD9, PCBD1, PCDHB1, EGFL7, ZSCAN5B, WDR82, GPR160, PCDHA2, OR8D2, UGT2A2,
MTMR6, S1PR1, ECI2, APOBEC1, ALKBH5, NLK, KRTAP15-1, AP3B1, MRPS30, OR5M1, SFT2D1, ADRB3, TRIM38, BCAM, MIDEAS, SELENOO, RTRAF, ATP23, FCSK, LOC112694756, SPACA9, TLCD5, ATP5MGL, CCDC200, LINC02610,
H2AB2, ZNF892, UPF2, OBP2B, PLA2G7, SLC6A20, SYNC, NONO, ADAM20, BRF2, DTHD1, C2CD3, HAO2, RLIG1, ZPBP, KRTAP3-3, PSMD14, ERH, NCR1, SMIM13, PLCL1, OCM, FAM168B, PTDSS2, IFITM5,
PHF7, ERCC5, TMEM207, NKX1-2, FTH1, TOPAZ1, RCC2, ABCD3, CHAF1B, OR10G3, MYNN, CLEC2D, OR9K2, SH3GL3, ZNF260, RSPH1, TRNT1, HYPK, ZNF346, EEF1E1, KNSTRN, PPTC7, EDEM1, DEGS1, MAP7D3,
SMARCAL1, NIPSNAP3A, USP21, PYDC1, IDO2, PPP2R1A, ID1, BLNK, CCDC47, MAGI1, PROC, RPS6, POMGNT2, GM2A, PCDHGA9, RIDA, ATP5F1B, OR52P1, STRC, OR4A47, OSR1, WNK3, RBM28, IGSF8, GADD45G,
CCDC73, IL33R, CLEC4C, CDH19, DCAF8, KLF1, POU1F1, CDHR4, ACCSL, GTF2F2, GLYATL3, LDLR, ZNF362, APPL1, MTO1, PRNP, PRSS55, KMO, PARN, ZNF217, NOP58, GNPTAB, FSTL4, CDC25C, SNX12,
MICU2, TSSK1B, CEP44, ABCA7, KDM5B, GYS2, TMC4, MLF1, UXT, ACTR6, KYNU, SEMA5A, DRAM1, VDR, PDZD2, OR1A2, ADIPOQ, PPP1R9B, FUCA2, ZCCHC2, ARAP2, TAS2R38, PRKAG1, MAGEB5, IRF3,
AMBN, RNF113A, DESI2, PRR16, PPP1CB, SAMD14, SFPQ, SLC18B1, OR6F1, PLN, SEC62, TAS2R60, GPX6, NTAQ1, CRPPA, GASK1B, OR52N2, EVI2B, PLAC8, TRIM6-TRIM34, MS4A2, GPKOW, OR5W2, CD55, OR5D14,
SH3BGRL, DEFB107A, AQP4, RGS18, EFHC2, PDCL2, ODAM, UGT3A2, PMEPA1, ARHGEF6, ETS1, OR5AP2, KCNH8, TAS2R42, POLK, NEUROD4, HOXB2, OR4P4, OR10D3, KLHL28, NES, KHDC3L, OR2AJ1, TNFAIP6, SLC9C1,
TKTL2, WTAP, ADTRP, CRISP1, IMPDH2, PGBD1, TREM2, PPP2R5A, MBD1, MTMR2, OR2A12, GKN2, DTD1, DHFR, TMIGD1, GPX8, ERBIN, NOP53, TOGARAM1, PPP4R3C, SMIM31, SPMIP3, CSNK2A2IP, SLC38A6, WBP1,
IL1B, TRIM56, DCLK1, TESPA1, PDCD6, BAG4, TTC38, POU5F2, NKG7, SENP5, LSM1, CD207, RRN3, CATSPERD, TRMT5, RPS8, DPP9, CXCL10, HAGH, HGSNAT, RNGTT, PBLD, RD3L, NMI, SRSF12,
C1QBP, CATIP, PHLPP1, SERPINA2, OS9, URI1, S100A14, ERICH6, CSNK1A1, NEK9, ZP2, PTPN3, PDCD10, GTF3A, ARMCX2, FGF11, MXD4, KIF18B, RNF145, CPOX, LGALS3, PTK6, TMEM140, TMEM71, BIRC7,
MFAP5, RNF41, COLGALT1, RHOQ, SACK1G, ZMAT3, SBK2, TIMCC, OR2A5, PTPRU, PTPRH, PCDHB15, SNX21, ISOC2, LRIT2, FSBP, ADGRG1, PTK2B, ATP6V1G2, VSIG4, ERO1B, NECTIN3, CPEB2, BEX2, TMC5,
MEIS3, INSL5, FLRT3, NRCAM, MOB1A, MESP2, OSBP2, AVIL, P2RY12, CT45A10, RPS28, HESX1, CDH15, SLC6A15, ZNF628, OR2V2, EPB41L4A, DKKL1, CNPY4, TXNIP, MSL2, NEK7, STAB2, ZP4, ZKSCAN2,
TAF6, PDGFRA, AGR2, AGR3, FAM120B, WDFY2, PAQR5, ACAD10, FUT8, CTNND1, PTCRA, RBKS, PRKAR1B, AGBL4, TEX36, EIF3K, GRIK5, SLC38A11, HOXD11, HAX1, PLS1, XPOT, ACADL, FAM81B, CCDC87,
CENPH, CLCF1, OR8K5, NDUFB1, ADCYAP1, HIC2, BTF3L4, FTSJ1, DPYSL4, RSPH3, DNAJA1, LGALS8, PEX26, PLEKHM3, RNF7, S100A8, SEC24D, METTL2B, LCN12, RDH14, PTGER4, B3GALT2, UBE2S, UBE2T, NDUFA7,
HAUS7, RBMX, ZNF189, FRA10AC1, SEC61B, SH3BGRL2, GCSH, IFT172, GSTM2, PACS2, ZBTB42, MRPL50, SNRPA1, PZP, NCF2, RPTOR, TINAGL1, EPPIN, SYCP2L, EXO1, IYD, TREM1, SLC6A7, SUCLA2, NFE2L1,
TMPRSS11F, ATG2A, ISCA1, RNASEH1, WDR31, VIT, CLEC3A, SUMO2, PRSS12, REC114, PGC, SLC45A2, RUNX2, CCS, COG3, EAPP, CASP14, ZFP1, ARPC2, OPN4, THSD7B, LSG1, BEST3, SOAT1, GCG,
ACYP2, SF3B6, SCEL, RAG2, GBP2, BTBD3, NRDC, CASTOR2, DNAAF6, AIRIM, OR2I1, PHACTR1, PTPN18, EFCAB12, NCOA3, TMEM37, DOCK7, EPHA2, COPS4, CAPZA2, PPP1R14C, ALKBH3, SEC14L3, FOXRED1, CCDC179,
SNAPC3, CDH10, FRAT1, TAC1, PRM2, ADGRA2, DAPK1, AHDC1, LRRC42, EDIL3, RNF223, SULT1C4, LRRC3B, PRCP, LPP, RPP25, MC2R, MYL1, ERC2, C1S, LGI4, ENSA, MBD3L5, IFT25, SRFBP1,
ASF1B, ACTRT1, TMEM92, CLDN7, KIN, SCYL2, ARID4B, PLCB4, SEMA3A, C1QTNF3, SOCS2, ANKRD13A, SERPING1, DDIAS, HSP90AA1, OR6C68, RCAN1, ATP5F1C, GOLM2, DGLUCY, SGO2, IGF2R, MAGT1, GOLGA8G, SLC17A3,
DRC7, CDC34, SKA2, IL27, DDI1, MCCC1, WWOX, LGMN, EHMT2, TRIM7, CD247, FSD1L, OR8B8, LHX2, CTSH, OR14J1, POGZ, LYN, VAV3, MARS2, INTS12, TSLIG3C, ZFYVE21, RAD54L, EPHA10,
CFAP44, CRISPLD2, CRISPLD1, SST, PCBP4, PCDH15, DNTT, DSC3, SERPINA5, GPR119, CBX2, CDH18, COMMD10, SPATA7, RINT1, TMEM209, MAP3K19, AMOTL2, RHOT2, VNN1, MTHFD2, PSMD4, RABGGTA, ATIC, NMT1,
EDN2, ATAT1, KRTAP5-11, OGDH, OR5T3, PIANP, DUSP28, MBOAT1, AS3MT, TRMT2A, ERMN, TMEM150A, CIDEC, ZNF474, FAM174B, PRND, BABAM1, ANKRD31, SLC24A1, POU3F4, PARL, NR2E3, PXT1, CCDC28A, SLC8A1,
CD8A, SLC51A, DCAKD, BIN3, SYTL5, IL10RB, PIAS3, GLMN, EIF3H, KCTD9, TSC1, GATC, TMEM87B, EPSTI1, ASTE1, EYA2, WFDC13, GRM8, HSPE1, MICA, AMELX, MARVELD1, BTBD10, OR5AS1, ZNF169,
TXNDC12, NPS, FOLH1, ABCA5, NBEAL1, ZNF263, ITIH4, INTS3, GMPR2, KDM5A, NPTX2, MPO, MPZ, KLHDC8B, ATOH7, HLA-DRB5, PARD6B, RNF4, LARP6, S100A4, SHH, SUSD5, TMEM89, AURKAIP1, RLN1,
CPB2, SERPINF2, PNRC2, NAA15, NDUFA3, HIBADH, ARHGEF15, SEPSECS, MTERF4, VAMP8, TNIP3, FLII, ARHGAP11A, TAS2R1, ATP1B4, DOCK3, NPY5R, CCSER1, HEXIM1, CEP152, SSMEM1, LYVE1, PSMC4, RCHY1, OSR2,
RNF168, MRPL53, EEFSEC, CASP1, CAPNS2, GPR158, FOXA3, PON3, TSGA10, TRIM14, PRICKLE1, ARPC1B, PPARD, LRRTM4, LMAN1, ADGRE1, MPEG1, MS4A4E, ZBTB4, TRIAP1, MUTYH, COL20A1, SERPINH1, FOXL1, MBNL2,
TBX22, FRMD6, BCAP29, PPP1R15A, MICAL1, ATP13A1, LIPF, KIAA0232, RBBP5, OR1F1, MBD4, DHCR24, POLR2J3, AGK, ARF6, ARF4, CDC37L1, POLR2K, TMEM235, LRIT1, SACS, STIL, CFC1B, PARS2, PLEKHA4,
UBXN4, ERRFI1, GZMA, MYH13, EID3, CFAP45, LZTS2, CREB3L4, IFNL2, TIMM10, PLEKHD1, DTYMK, CYB5B, CYYR1, THOC2, LAP3, GTF2E1, TOE1, TTC7A, CCND2, VSIG8, VSIG2, PES1, TNFSF8, KIF5B,
OR52R1, DPP8, ASB11, DUSP7, ZG16, PLEKHA8, ZC3HAV1, CNEP1R1, HPS6, APH1B, ACAP1, EIF2S3B, NCBP3, CRACD, PCNX1, AFG1L, SMIM33, KICS2, PLPPR2, MEIOC, SMIM35, TOP6BL, STRIT1, MIURF, ARTN,
LPAR1, PSMB7, UTY, XRCC6, PCDHAC2, SPATA13, SPATA17, SPTA1, IGSF10, ALDH1B1, IPMK, OR4D5, F13B, KRIT1, CTSE, PDPN, ANO10, USP18, RPTN, TNFRSF12A, IGSF1, MOB1B, ITGB1, CFAP69, HERC3,
PRR32, TBCCD1, DMRTA1, PRDM5, PTDSS1, EIF1B, CEP112, IL11, NANOG, PRIM1, NUPR1, FOXE1, RPS23, RNASET2, PROSER2, MRPS16, OXA1L, SERINC1, BUD13, POLR3E, HMGCS2, ACVR1, WDR41, NODAL, VPS51,
CDHR3, RPP40, NOX3, CACTIN, QNG1, ESYT2, LYG2, EFCAB7, GJE1, TRAPPC13, SUPT20HL2, PREX2, FYCO1, IBA57, LCN6, GFI1B, CCDC157, ENDOV, COL28A1, ACBD5, OR6C74, PHOSPHO2, TBPL2, CLPX, LMTK3,
SMYD1, SLTM, TAF9, LPAR4, MAEL, FAM53C, CEP72, USP32, FGF13, OR56B1, ZC3H4, GALNT12, KCNH1, PIF1, GEMIN6, NOL12, PGPEP1L, GPRC5A, GNB4, OR51I2, GPR174, PAPSS2, IGF2BP1, OTX1, ELL3,
PSRC1, NUMA1, GAD2, ABCA6, RTP4, RAD50, TPPP, INTS5, OR5M11, DNAAF3, SP8, SLC43A3, ACTR5, HYDIN, TMEM123, PDZK1, DPPA3, SHCBP1, HEPH, ACTL7A, COX11, TMEM219, HPGD, DRP2, BRMS1L,
OR10Q1, UBE2A, LIPT2, FMN1, FBXO4, YWHAZ, EML1, OLFM3, SPOCD1, LRG1, LIN37, NOL6, PEX13, AIFM2, REPS1, VSTM2A, MCM4, SGPP2, IL5RA, DDO, BOLA2B, DEGS2, SERPINE1, PDLIM4, MILR1,
LMAN2L, RAX, NDST4, PDIA4, THAP2, TRIM11, NANOS2, PPARG, ZNF207, CPXCR1, SLC26A5, LRRC8D, CDH5, MED22, LAX1, ZCCHC8, SDHAF3, AGTR1, RAD23A, PLEKHG1, FOXQ1, RIT2, GJA1, TMEM144, TUFM,
PIGS, FABP9, CETN3, TAS2R4, SMPDL3A, GRXCR1, PYCR2, GTF3C2, OR4N5, SCRG1, CHORDC1, OASL, TLE2, STAM, TRIT1, NAGPA, GCAT, VMA21, NUBPL, MRPL1, HOXC4, ANKIB1, CXCL17, MTMR1, STXBP4,
CDK8, IL3, RNF212B, SSBP1, TPTE, OR6K3, NAA30, MIA, SF3A1, COG2, HEBP2, LECT2, PIWIL4, FOXI3, FIZ1, MON1A, RBM44, GINS4, DDX11, PALLD, CNTN6, LAMTOR3, MYB, LAMA2, F8,
TAF1L, SH3BP1, ZNF449, OR5M3, NPVF, TMEM190, RGMB, GTF2IRD1, HUS1, TRNAU1AP, GBGT1, BMP15, BNC2, LIN9, CNNM2, PUS10, CAPN3, CMA1, PARVA, YAP1, YIPF7, STAT4, PDE4D, ATRN, COQ8B,
RIOX1, ETFRF1, IARS1, KMT5C, TMEM94, FAM240B, LRRC51, DNAI7, DNAAF9, CFAP210, ATOSA, CCDC190, CMKLR2, TEX46, CFAP107, MUCL3, SHLD3, OPN1MW3, SPATA31H1, SPMIP9, SLC67A2, MRGPRG, PSMD13, TXN2, LRRK2,
BPIFB2, TBC1D13, RGS19, GOLT1A, NPDC1, ETV3, TMEM128, S100A5, MAGED4, TERT, SCO2, PRSS48, DACH2, NDUFS4, MEDAG, TFEC, ZNF444, SLC18A1, FKBP10, OR5J2, COX5B, FAT2, NADK2, STARD3NL, PLAC1,
RPGRIP1, LRRC15, TTC21B, NPY1R, FBXO43, TP53I11, COL1A2, PLA1A, CAPZA3, FADD, TEKT2, ZFPM2, CPA4, DNAJC17, GLOD4, RAD51B, SERPINB13, PTAR1, TMEM161B, OXGR1, ICMT, UBE2D2, NUFIP2, LMNB1, MRPS27,
OR7G3, TBCD, CRYBG3, STOX2, SAAL1, CARD11, ABCD4, FAM117A, UBR3, GSTP1, MSANTD3, ZFYVE19, GATM, IL17C, CREB5, HOXB5, WAC, GALK2, EMC7, CCNYL1, CACYBP, SPX, EVI5, PTCD2, SLC28A3,
FBXW4, KAT8, SARDH, EIF5, SLC30A9, SLC16A8, SS18, QPCTL, MOCS2, SLC6A3, ATP6V1H, ZNF580, ZNF582, WEE2, AKAP7, HBA2, RGS9BP, NKX2-5, RRAGB, SUB1, SCN10A, OLAH, CATSPERG, DMBX1, BAZ2A,
NARS2, PABPC4, SYCE1L, GTSF1, PPM1F, SAMD13, STON1-GTF2A1L, GPX1, SLC22A8, LY6K, SERPINA1, PELI1, TREX2, FMOD, MOSPD2, TSTD1, ARID1B, CLEC10A, UCMA, SND1, LINGO2, OR6N2, GIPC1, INTS13, DARS1,
MRM3, MRM2, MDFIC2, LCE7A, SPMIP2, CHST9, CFB, ZNF112, PTPN13, HLA-DQB2, RBM14-RBM4, PSMB6, ZNF839, TEX26, ADAM17, KCNA2, GPR149, ADGRL4, NOTCH3, WDR11, KRT33A, MNDA, RIBC1, CYTH2, CDH26,
LSM5, TMEM242, OR4D6, RABGEF1, B4GALNT2, ANKRD54, ARL9, PIDD1, SLC4A2, FGR, NEIL2, VSTM5, ABCB5, FGFR1OP2, ILDR1, PCM1, RMDN2, SNW1, MROH9, HCK, DRD3, NOSIP, CKAP5, MEFV, CPA2,
MTIF2, EEA1, ST6GAL1, HMGCS1, CLRN3, HHLA1, SLCO2A1, FATE1, SYNE1, HEATR5A, DKK4, CDT1, DNAH14, OR56A3, CSF2RB, LRRC47, TMEM102, MORC3, ZNHIT6, SMIM22, SPATS2L, TMEM150C, CNBD1, B4GALT7, HSPB3,
MGST1, F2R, BAG5, RAP1GAP2, ANKRD39, PAOX, TNRC6A, TYK2, NAE1, MMP3, QSER1, CYP2J2, OR11G2, MAPK8IP2, DUOXA1, NDUFAF4, AGBL5, AGBL1, SLX1A, DIDO1, GPR171, GTPBP10, JAM3, KIF14, WDR20,
NEFL, TBL2, R3HDM1, SEC16B, ADAMTS10, CSNK2B, ALDH1A1, METTL14, TMEM184C, EIF2S1, EIF2S2, PRSS23, RNASE1, TECTA, DHX32, SPAG6, LUZP1, CORO6, NMNAT3, SLC44A3, MUC20, DYNC2H1, GTPBP4, PLK4, SMC1A,
MCOLN2, HEPACAM2, MCC, CR1, ZNF324B, SMIM9, SREBF2, CIC, PCDH9, PTGER2, CA7, NDUFA5, OR2W3, OGN, FBLN7, PLEKHB2, FBXO8, SLC20A1, FABP5, FABP2, NEU3, ZNF711, BATF, FOLR2, ARHGAP30,
DCUN1D5, RAP2C, AADACL4, CCL8, CCDC60, CCDC68, ANKEF1, MRPL55, IFI44L, BLZF1, NOXO1, LSM2, RPAP1, TP53RK, ZFP57, POPDC1, PRMT3, BLOC1S4, HEATR3, FUCA1, ZFYVE1, ROBO3, ADAMTS6, ZNF507, ASB15,
HMGXB3, KDELR2, OR11H4, SLC6A19, ELF4, COL4A5, SRSF3, SRL, NTRK3, ATP6V1B2, FAM3B, ZRANB3, ZRANB2, LSM14A, PCDHB12, PCDHB11, IRF4, TRIM62, ITK, VIM, PRRG2, TBL1X, AXDND1, TOP3B, SSBP2,
BCL10, MSRB2, RANBP2, TMEM9, APOBEC4, LZTS1, MNAT1, GLP2R, STK26, L1TD1, GSR, CABYR, UTS2, ALKBH6, MRPL30, PTCHD3, OR6S1, PPM1B, PP2D1, PPP1R16B, SRPX, OR2D3, MOCOS, TINAG, UGT2A1,
UBE2E3, DDX3Y, XKRX, RANGRF, CYP4F2, RPS9, ADRB1, TMEM126A, CWC27, CSN1S1, TMEM106C, A4GNT, CAPN7, AK5, YPEL5, MYO5B, ALDOB, SEPTIN14, PCLAF, SGF29, EEF1AKMT1, ZUP1, PLPPR3, CCN4, CATSPERE,
CFAP141, TAFA2, COA8, MINDY4B, LINC02268, SPMIP7, ITGA9, ITGAL, CKS1B, SRBD1, OR52N4, DLEC1, NPC2, VPS13B, SCHIP1, GLT8D1, SLC35F1, MAGEL2, ROS1, MARK1, EDC3, RFFL, RFPL4B, CDK2AP1, CD24,
OR4F29, KATNBL1, CHCHD7, XIRP2, KIFC2, SMIM15, PPIG, THEMIS2, EPHA1, TAAR2, DMRTA2, KLK6, SFRP4, MRPL16, PCDHGA5, TMBIM1, XRRA1, SSR1, PGK2, SPATA1, HKDC1, ATAD5, ADAM7, LHFPL5, NRK,
SALL2, HSPA1L, QSOX2, LAPTM4A, GPR15, PSMD8, CRNN, OR56A4, RGS12, NSUN6, KCNK7, OR6X1, CASS4, TM9SF2, GNG5, UNC119B, PDGFRL, BAG2, EXOSC9, AHCY, SMG5, PATE3, GLT6D1, TMX3, ZBED3,
SPTLC1, PRKAR1A, EVC, NNMT, UAP1, LRIG1, IFNG, CHP2, ZPLD1, ANXA1, SLC38A10, USPL1, ALG14, RP9, PXDN, TRMT10B, NLRP1, ASCL4, SELENBP1, TFCP2L1, CD34, CD3D, METTL13, IQCB1, PMCH,
ANKRD40, EPHB2, MELK, STEAP4, ARHGEF26, SCN8A, DERL1, MYLK, ETV1, SP5, CLCN4, SULT6B1, NEMF, BMP1, ZFYVE26, MMP28, KRT71, ATG16L1, FBLIM1, SLC44A5, S100A6, LUM, NEB, TRDN, TMEM218,
TGFBR2, PNRC1, TMEM79, G2E3, PLAG1, WDR5B, OR13C3, FGFR4, FBLN5, NR2C2, WASF1, SLC30A2, CSTL1, NCOR1, TIAM2, SLC25A45, MYBPC1, EHBP1, GLYAT, PDCD2L, NDST3, SPINK1, OR51G2, MRPL41, VTA1,
AKAP13, CILP2, EQTN, RBM11, SOX9, SDHAF4, CDY2A, PCOLCE2, RNF13, COL4A6, MBNL1, PIGL, ISCA2, ZDHHC11, ATP13A4, FAM168A, SLC35D1, PCDHA8, LRFN3, PCDHB16, REXO2, CLDN2, TEX101, TRIM60, ACMSD,
NXPE2, NPHP1, FAR1, LIX1, HLA-DRA, SCYL3, ILK, CENPA, AWAT1, ZNF775, EID2, SEMA3C, MYOT, STK24, TCF20, OR4Q3, IDE, GLI1, MRPL37, THOC1, RBM47, PTRHD1, MGLL, TMEM116, OSTN,
ARAF, CNOT11, KHDC1L, IMPG2, FOXC2, PAPOLB, PAN3, OR2T6, HOXC11, OR10H2, OR6N1, SUCLG1, NFIA, UTP25, GET1, SMIM26, TMEM276, INKA2, DIPK1C, ZFTRAF1, H2BC15, KLF18, TEX55, HEMK2, REDIC1

Link: https://ncbi.nlm.nih.gov/gene/23958
